GO term: G protein-coupled receptor binding
Species: Aspergillus nidulans FGSC A4
Database: Gene Ontology annotations
Description: Binding to a G protein-coupled receptor.
Identifier: GO:0001664
Synonyms: G protein coupled receptor binding; G-protein coupled receptor binding
Parent terms: is a signaling receptor binding
Aspect: molecular function
Evidence codes: IEA electronic annotation

Genes annotated directly (3):
- fadA: enables, IEA
- ganB: enables, IEA
- ANIA_03090 (guanine nucleotide-binding protein subunit alpha ganA): enables, IEA
